# serine-tRNA ligase activity

Organism: Dictyostelium discoideum
Source: Gene Ontology annotations
Aspect: molecular function
Evidence codes: IBA biological aspect of ancestor; IEA electronic annotation; ISS sequence or structural similarity

Catalysis of the reaction: ATP + L-serine + tRNA(Ser) = AMP + diphosphate + L-seryl-tRNA(Ser). Also catalyzes the formation of L-seryl-tRNA(Sec) from tRNA(Sec), the special tRNA for selenocysteine.

Genes annotated directly (2):
- mserS (serine-tRNA ligase): enables, IEA; IBA
- serS (serine-tRNA ligase): enables, IEA; ISS; IBA

Identifier: GO:0004828
Synonyms: seryl-tRNA synthetase activity
Parent terms: is a aminoacyl-tRNA ligase activity
